tRNA methyltransferase complex
Caenorhabditis elegans, Gene Ontology annotations

A multimeric protein complex involved in the methylation of specific nucleotides in tRNA.

Identifier: GO:0043527
Parent terms: is a methyltransferase complex
Child terms with annotated genes: tRNA (m1A) methyltransferase complex (2); tRNA (m2G10) methyltransferase complex (1); tRNA (m7G46) methyltransferase complex (1)
Aspect: cellular component
Evidence codes: IBA biological aspect of ancestor; IEA electronic annotation; ISS sequence or structural similarity

Genes annotated directly (4):
- metl-1 (tRNA (guanine-N(7)-)-methyltransferase): part of, IBA; ISS
- thum-3 (THUMP domain-containing protein): part of, IEA
- wdr-4 (tRNA (guanine-N(7)-)-methyltransferase non-catalytic subunit): part of, IBA; ISS
- Y71F9AL.1 (tRNA (guanine(10)-N(2))-methyltransferase TRMT11): part of, IEA

Further genes annotated to more specific terms (3):
- C04H5.1 (Multifunctional methyltransferase subunit TRM112-like protein)
- trm-61A (tRNA (adenine(58)-N(1))-methyltransferase catalytic subunit TRMT61A)
- trmt-6 (tRNA (adenine(58)-N(1))-methyltransferase non-catalytic subunit TRM6)
